Infarction, Middle Cerebral Artery
Homo sapiens, Harmonizome dataset CTD Gene-Disease Associations

Link: http://ctdbase.org/detail.go?type=disease&acc=MESH:D020244
Set type: disease
Association: gene-disease associations by manual literature curation
Measurement: association by literature curation

Genes (123):
FOS ATF3 SERPINH1 JUNB XDH CXCL2 TNFAIP6 PLAT PLAU CCL7 ADORA1 SOD2 NGF IL6R MMP9 STAT3 HSPD1 PLD1 EDN1 ALOX5 ICAM1 C3 IL6 IL6ST CCL2
TNF MAPK3 MAPK1 NOS2 BAX ADIPOQ CASP3 IL1B RELA AGT SELP MPO BCL2 PTGS2 IFNG TP53 AKT1 CXCL8 ACTA2 APP VEGFA PDGFB LEP NOS3 CASP9
CD36 PPARG PTK2 TGFB1 FASLG PECAM1 SLC2A4 VCAM1 CXCR4 XBP1 FABP4 FOXO1 HMOX1 CAT CREB1 CCL11 NOTCH1 IL4 CXCL1 NFKBIA NPPA OLR1 TFRC CD40LG APOB
PPARGC1A BCL2L1 TH FASN IL10 HIF1A NCF1 FAS MMP13 NFE2L2 CAV1 FN1 CDKN1A ATP5F1B MMP3 CASP8 PPARA BDNF CXCL12 MMP2 NOS1 GSK3B CTNNB1 MTOR MAPK8
CDKN1C SLC2A3 CRP CASP12 ANGPT2 RYR2 MKI67 CCN2 NFKB1 CDKN1B PCSK9 PRKAA2 HSPA5 CCNB1 PDGFRB FGF2 ANGPT1 ARG1 CEBPB SREBF1 RICTOR RB1 TNFRSF11B
